Relations of Homo sapiens PCSK1 in curated interaction databases, through Pathway Commons

PCSK1 interacts with ABCB6 (BioGRID) [PMID 33961781]; ACADSB (BioGRID) [PMID 33961781]; AFF1 (BioGRID) [PMID 21030982]; B4GALT6 (BioGRID) [PMID 33961781]; BDH2 (BioGRID) [PMID 33961781]; DCAF6 (BioGRID) [PMID 33961781]; H1-2 (IntAct/BioGRID) [PMID 30021884]; HS6ST1 (BioGRID) [PMID 33961781]; IAPP (HPRD) [PMID 3053705]; INS (BioGRID) [PMID 32457219]; ITIH2 (BioGRID) [PMID 33961781]; PCSK1N (HPRD) [PMID 11435430]; PMCH (HPRD) [PMID 10037747]; REN (HPRD) [PMID 1597471]; SDHA (IntAct/BioGRID) [PMID 29128334].